Organism: Danio rerio
Source: Alliance of Genome Resources curated wild-type expression
Aspect: zebrafish anatomy

Genes expressed here (4):
- dkk1b (dickkopf WNT signaling pathway inhibitor 1b): (Larval:Protruding-mouth, RNA in situ) PMID:25339911; (Larval:Day 4, RNA in situ) PMID:25339911
- dlx2b (distal-less homeobox 2b): (Larval:Day 5, RNA in situ) PMID:16509892
- dlx4a (distal-less homeobox 4a): (Larval:Day 6, RNA in situ) PMID:16509892
- scpp5 (secretory calcium-binding phosphoprotein 5): (Larval:Day 5, RNA in situ) PMID:34690799

Structure: replacement tooth 4V
Ceratobranchial 5 tooth which is posterior to tooth 3V and anterior to tooth 5V in the ventral tooth row.  This tooth develops from the dental epithelium  at the position of  primary tooth 4V.
Identifier: ZFA:0005852
Parent terms: is a ceratobranchial 5 replacement  tooth; part of ventral tooth row
